GO term: oxidative RNA demethylation
Species: Caenorhabditis elegans
Database: Gene Ontology annotations
Description: The removal of the methyl group from one or more nucleotides within an RNA molecule involving oxidation (i.e. electron loss) of one or more atoms.
Identifier: GO:0035513
Parent terms: is a RNA modification; is a oxidative demethylation
Aspect: biological process
Evidence codes: IBA biological aspect of ancestor

Genes annotated directly (1):
- alkb-1 (Fe2OG dioxygenase domain-containing protein): involved in, IBA
